# HP_EPIDERMAL_ACANTHOSIS

Organism: Homo sapiens
Source: MSigDB 2026.2.Hs, Human Phenotype Ontology

Epidermal acanthosis. Diffuse hypertrophy or thickening of the stratum spinosum of the epidermis (prickle cell layer of the skin). []

Members (61):
- AAGAB (alpha and gamma adaptin binding protein)
- AKT1 (AKT serine/threonine kinase 1)
- ALOX12B (arachidonate 12-lipoxygenase, 12R type)
- ALOXE3 (arachidonate epidermal lipoxygenase 3)
- ATP2A2 (ATPase sarcoplasmic/endoplasmic reticulum Ca2+ transporting 2)
- CARD14 (caspase recruitment domain family member 14)
- CAST (calpastatin)
- CCDC91 (coiled-coil domain containing 91)
- CDSN (corneodesmosin)
- CERS3 (ceramide synthase 3)
- CIB1 (calcium and integrin binding 1)
- CLDN1 (claudin 1)
- COL14A1 (collagen type XIV alpha 1 chain)
- CSTA (cystatin A)
- CYP4F22 (cytochrome P450 family 4 subfamily F member 22)
- DCLRE1C (DNA cross-link repair 1C)
- DSC3 (desmocollin 3)
- DSG1 (desmoglein 1)
- DSP (desmoplakin)
- EGFR (epidermal growth factor receptor)
- ELOVL1 (ELOVL fatty acid elongase 1)
- ENPP1 (ectonucleotide pyrophosphatase/phosphodiesterase 1)
- EXPH5 (exophilin 5)
- GJA1 (gap junction protein alpha 1)
- GJB2 (gap junction protein beta 2)
- GJB3 (gap junction protein beta 3)
- GJB6 (gap junction protein beta 6)
- GRHL2 (grainyhead like transcription factor 2)
- IL1RN (interleukin 1 receptor antagonist)
- IL36RN (interleukin 36 receptor antagonist)
- INSR (insulin receptor)
- IRF4 (interferon regulatory factor 4)
- JUP (junction plakoglobin)
- KDSR (3-ketodihydrosphingosine reductase)
- KLK11 (kallikrein related peptidase 11)
- KRT1 (keratin 1)
- KRT10 (keratin 10)
- KRT13 (keratin 13)
- KRT16 (keratin 16)
- KRT6C (keratin 6C)
- KRT74 (keratin 74)
- KRT9 (keratin 9)
- LIPN (lipase family member N)
- LORICRIN (loricrin cornified envelope precursor protein)
- MBTPS2 (membrane bound transcription factor peptidase, site 2)
- NIPAL4 (NIPA like domain containing 4)
- NLRP1 (NLR family pyrin domain containing 1)
- NSDHL (NAD(P) dependent 3-beta-hydroxysteroid dehydrogenase NSDHL)
- PERP (p53 apoptosis effector related to PMP22)
- POGLUT1 (protein O-glucosyltransferase 1)
- RAG1 (recombination activating 1)
- RAG2 (recombination activating 2)
- SERPINB7 (serpin family B member 7)
- SERPINB8 (serpin family B member 8)
- SLC27A4 (solute carrier family 27 member 4)
- SLURP1 (secreted LY6/PLAUR domain containing 1)
- SMARCAD1 (SNF2 related chromatin remodeling ATPase with DExD box 1)
- SPINK5 (serine peptidase inhibitor Kazal type 5)
- TGM1 (transglutaminase 1)
- WNT10A (Wnt family member 10A)
- ZNF750 (zinc finger protein 750)

Exact source: HP:0025092
